# hydrogen:potassium-exchanging atpase complex

Organism: Homo sapiens
Source: Harmonizome dataset GO Cellular Component Annotations 2015
Set type: cellular component

A protein complex that possesses hydrogen:potassium-exchanging ATPase activity; characterized in animal cells, where it maintains ionic gradients of K+ at the expense of ATP hydrolysis; The complex contains two obligatory subunits, the catalytic alpha subunit and a glycosylated beta subunit; two additional subunits, gamma and channel-inducing factor (CHIF), may also be present. (Gene Ontology, GO_0005889)

Genes (2):
GM2A, ATP12A

Link: http://amigo.geneontology.org/amigo/term/GO:0005889
